Organism: Homo sapiens
Source: Enrichr library DSigDB
Set type: genes related to a drug: targets, kinase assay hits, perturbation signatures and literature links
Resource: http://tanlab.ucdenver.edu/DSigDB/DSigDBv1.0/

Genes (26):
- XDH (xanthine dehydrogenase)
- HPGD (15-hydroxyprostaglandin dehydrogenase)
- VDR (vitamin D receptor)
- ALDH1A1 (aldehyde dehydrogenase 1 family member A1)
- NFE2L2 (NFE2 like bZIP transcription factor 2)
- ALOX15 (arachidonate 15-lipoxygenase)
- AHR (aryl hydrocarbon receptor)
- RECQL (RecQ like helicase)
- POLK (DNA polymerase kappa)
- ALB (albumin)
- MPO (myeloperoxidase)
- MCL1 (MCL1 apoptosis regulator, BCL2 family member)
- PLA2G7 (phospholipase A2 group VII)
- APEX1 (apurinic/apyrimidinic endodeoxyribonuclease 1)
- ESR1 (estrogen receptor 1)
- GFER (growth factor, augmenter of liver regeneration)
- RUNX1 (RUNX family transcription factor 1)
- TDP1 (tyrosyl-DNA phosphodiesterase 1)
- DECR1 (2,4-dienoyl-CoA reductase 1)
- CBFB (core-binding factor subunit beta)
- EHMT2 (euchromatic histone lysine methyltransferase 2)
- APOBEC3A (apolipoprotein B mRNA editing enzyme catalytic subunit 3A)
- GSTO1 (glutathione S-transferase omega 1)
- CXCL8 (C-X-C motif chemokine ligand 8)
- HSD17B10 (hydroxysteroid 17-beta dehydrogenase 10)
- SLC7A1 (solute carrier family 7 member 1)

Gene set: pyrogallol BOSS
